ADEshL
Caenorhabditis elegans, WormBase anatomy annotations

Anterior deirid sheath

Identifier: WBbt:0004005
Parent terms: is a ADE sheath cell; part of anterior deirid sensillum

Genes expressed here (1):
- ptr-10 (SSD domain-containing protein): WBPaper00031917 | enriched, WBPaper00061340

Genes expressed here: WBPaper00040986 (5):
ceh-16, ceh-41, die-1, rbm-26, swsn-7

Genes expressed here: enriched, WBPaper00061340 (298):
dnj-24, Y71G12B.25, Y39E4B.5, asp-4, abch-1, lgc-27, famk-1, F09C6.11, lron-15, E02C12.11, cutl-17, fmil-1, hpo-36, cutl-20, R03H10.2, srlf-1, pssy-2, ZK1128.7, jud-4, H10E21.5, egl-18, aff-1, hhat-2, Y43F4A.1, T10B5.10,
Y47D9A.1, dma-1, C06H5.8, ZK546.2, del-2, cutl-9, F54E4.3, K09G1.1, F46C8.1, mua-3, R08A2.5, nas-7, ptr-2, ugt-58, bus-18, dbd-9, glt-1, Y53F4B.27, paqr-3, gst-21, F48C5.2, cpg-22, R09E10.13, col-105, F32A5.4,
moe-3, T01C8.2, F11E6.8, T23B3.2, F55D12.1, C06E4.2, strm-1, pqn-72, F59A3.13, M03F4.6, col-177, ifa-4, K10D6.3, C11H1.9, fipr-23, lact-2, tbx-2, ztf-30, K02E10.6, elt-6, mab-7, F46H6.5, spp-13, lpr-1, F52H3.6,
sma-2, clp-10, ptr-17, srdf-3, F59F5.7, T10B11.4, nspe-4, dis-3, clc-6, F13D11.3, cyp-33A1, Y32G9B.1, C01C10.2, lin-26, nmgp-1, C14A4.13, nsy-4, C07F11.2, B0222.11, tph-1, Y73B6BL.288, F21A9.1, fbxb-3, pqn-83, Y43F11A.1,
coel-1, hil-7, C34B2.11, abu-12, K03A11.1, F56B3.2, hlh-25, dhs-16, Y38H6C.15, wrt-9, W06A11.1, ZC449.5, R05G9R.1, Y34B4A.4, C37A5.6, fkb-7, F23F1.4, igcm-1, F43G6.8, C09G1.4, C49H3.16, T07F12.1, clc-7, E02C12.10, hhat-1,
col-186, cutl-28, srh-72, Y22D7AL.6, R12C12.5, mboa-1, unc-23, C46C2.3, F39D8.3, sdz-33, Y57E12AR.1, T19D12.6, nex-3, obr-2, fbxb-47, gtnt-51, phlp-2, hsp-43, ptr-22, dbd-18, fbxc-44, oac-46, ZK909.3, F09C6.12, nssp-73,
F20G2.3, pals-23, lfi-1, Y38H6A.5, Y54G2A.11, grd-16, pat-12, F54D12.8, srg-58, dyf-4, lpr-6, F54D12.2, K02F6.7, C09F12.2, R08C7.1, cutl-11, magu-2, T14B4.5, lin-24, nhr-91, C25G6.3, Y38H6C.16, C25E10.12, W03G11.4, acly-1,
T01D3.3, nssp-1, egl-38, C36B7.5, cnc-10, zyg-12, F54D12.1, nhr-23, C34C12.6, M110.8, Y47D9A.3, K01A2.5, R04B3.1, zmp-5, C05D9.4, col-113, Y40A1A.3, glna-1, K08H2.10, R05G6.10, M03E7.2, lpr-4, col-61, Y105E8A.13, col-158,
wrt-10, ZK131.11, F26F12.3, Y65A5A.1, K03H9.3, cnnm-4, F32D8.7, Y50E8A.1, hog-1, T05H4.4, grl-18, lips-3, fbxb-101, ltd-1, cutl-21, F33A8.7, nape-2, C07A9.12, sru-27, C09F5.1, cutl-8, melo-2, mam-8, K05B2.2, F56C11.5,
K05F6.4, cuti-1, ugt-50, mam-5, gmeb-3, ugt-55, rig-4, rhgf-2, acs-3, kup-1, cepr-104.2, slt-1, atf-8, mup-4, C08G9.2, abts-4, dbd-8, sel-7, spsb-1, F48G7.4, cutl-24, mex-3, Y54F10AM.6, C56E6.7, npr-36,
ram-5, hum-2, suox-1, clc-8, dbd-14, kcnl-4, F33G12.6, ZC21.8, mec-4, T13C2.2, lpr-5, F09F7.6, pac-1, unc-129, F46C3.2, acs-20, Y50E8A.12, K08E5.5, che-14, fbxb-96, far-7, clp-7, col-14, bed-3, H04D03.4,
pugs-4, W02F12.8, srlf-31, C52G5.2, gly-6, unc-62, F01D5.6, dbd-5, lpr-3, F22G12.3, sax-2, ugt-6, Y20F4.4, epic-1, nas-13, F40H3.1, mlt-8, C24A8.6, nssp-24, T06D8.10, R07E3.7, col-34, T24B8.4
